# negative regulation of leukocyte cell-cell adhesion

Organism: Homo sapiens
Source: Gene Ontology annotations
Aspect: biological process
Evidence codes: IDA direct assay; IMP mutant phenotype

Any process that stops, prevents or reduces the frequency, rate or extent of leukocyte cell-cell adhesion.

Genes annotated directly (6):
- ADTRP (androgen dependent TFPI regulating protein): involved in, IMP (part of cellular response to oxidised low-density lipoprotein particle stimulus; occurs in endothelial cell of umbilical vein) PMID:28341552
- AKT1 (AKT serine/threonine kinase 1): involved in, IMP (part of cellular response to oxidised low-density lipoprotein particle stimulus; occurs in endothelial cell of umbilical vein) PMID:28341552
- ASS1 (argininosuccinate synthase 1): involved in, IMP (occurs in aortic endothelial cell; part of cellular response to laminar fluid shear stress) PMID:21106532
- MIA3 (MIA SH3 domain ER export factor 3): involved in, IMP (part of cellular response to oxidised low-density lipoprotein particle stimulus; occurs in endothelial cell of umbilical vein) PMID:28341552
- PPARA (peroxisome proliferator activated receptor alpha): involved in, IDA (part of response to laminar fluid shear stress) PMID:21636785
- WNK1 (WNK lysine deficient protein kinase 1): involved in, IMP (occurs in T cell) PMID:27400149

Further genes annotated to more specific terms (135):
ANXA1 ARG1 ARG2 ASCL2 BMP4 BTLA BTN2A2 CBFB CBL CBLB CCL21 CCL25 CCL28 CD274 CD300A CD69 CDKN2A CEBPB CR1 CRTAM CSK CTLA4 CTSG CXCL12 DAPL1
DLG5 DUSP3 FGL1 FOXJ1 FOXP3 FYN GLI3 GLMN GNRH1 GPNMB HAVCR2 HFE HLA-DRB1 HLA-E HLA-G HMGB1 IFNA2 IFNB1 IFNL1 IHH IL10 IL2 IL4I1 ILDR2 IRF1
JAK3 KLF4 LAG3 LAPTM5 LAX1 LGALS1 LGALS3 LGALS9 LGALS9B LGALS9C LILRB1 LILRB2 LILRB4 LOXL3 MDK MIR125A MIR141 MIR146A MIR181C MIR21 MIR221 MIR222 MIR27A MIR30B MIR31
MIRLET7E MIRLET7G PAG1 PDCD1 PDCD1LG2 PLA2G2A PLA2G2D PLA2G2F PLA2G5 PRKAR1A PRNP PSMA1 PSMA2 PSMA3 PSMA4 PSMA5 PSMA6 PSMA7 PSMB1 PSMB10 PSMB2 PSMB3 PSMB4 PSMB8 PSMB9
PTPN11 PTPN2 PTPN22 RAG2 RC3H1 RC3H2 RIPOR2 RUNX1 RUNX3 SCRIB SDC4 SLC4A2 SMAD7 SOCS1 SOCS5 SPN STAT5A TARM1 TBX21 TIGIT TIPE2 TMEM131L TNFRSF14 TNFRSF21 TNFSF18
TNFSF4 TWSG1 UFL1 VSIG4 VSIR VTCN1 XCL1 ZBTB7B ZC3H12A ZC3H8

Identifier: GO:1903038
Synonyms: down regulation of leukocyte adhesion; down regulation of leukocyte cell adhesion; down regulation of leukocyte cell-cell adhesion; down-regulation of leukocyte adhesion; down-regulation of leukocyte cell adhesion; down-regulation of leukocyte cell-cell adhesion
Parent terms: is a negative regulation of cell-cell adhesion; is a regulation of leukocyte cell-cell adhesion
Regulates: negatively regulates leukocyte cell-cell adhesion
Child terms with annotated genes: negative regulation of T cell activation (122); negative regulation of leukocyte adhesion to vascular endothelial cell (13)
